Phenotype: Eosinophilic neuronal inclusion bodies
Species: Homo sapiens
Database: Human Phenotype Ontology gene annotations
Description: The presence of intracellular inclusion bodies (aggregates of stainable substances, usually proteins) in neurons that stain with eosin, a red or pink dye.
Identifier: HP:6001062
Parent terms: is a Abnormal neuron morphology

Genes with this phenotype in their diseases (1):
- SERPINI1 (serpin family I member 1): familial encephalopathy with neuroserpin inclusion bodies (OMIM:604218, 2/2)
